# L-methionine cycle

Organism: Bos taurus
Source: Gene Ontology annotations
Aspect: biological process
Evidence codes: IBA biological aspect of ancestor; IEA electronic annotation; ISS sequence or structural similarity

A cyclic series of interconversions involving S-adenosyl-L-homocysteine, L-homocysteine, L-methionine and S-adenosyl-L-methionine (SAM). Couples utilization of the methyl group of SAM with recycling of the homocysteinyl group and regeneration of L-methionine.

Genes annotated directly (3):
- APIP (APAF1 interacting protein): involved in, IEA; ISS; IBA
- ENOPH1 (enolase-phosphatase 1): involved in, IEA; ISS; IBA
- ADI1 (acireductone dioxygenase 1): involved in, IEA; ISS; IBA

Genes annotated directly: involved in, IBA (4):
- AHCY (adenosylhomocysteinase)
- AHCYL2 (adenosylhomocysteinase like 2)
- MRI1 (methylthioribose-1-phosphate isomerase 1)
- MTAP (methylthioadenosine phosphorylase)

Identifier: GO:0033353
Synonyms: activated methyl cycle; S-adenosylmethionine cycle; SAM cycle
Parent terms: is a L-methionine metabolic process; is a modified amino acid metabolic process; is a purine ribonucleoside metabolic process; is a S-adenosylmethionine metabolic process; is a homocysteine metabolic process
